Organism: Homo sapiens
Source: CellMarker 2.0
Tissue: Intestine
Condition: Rectal Cancer

Marker genes (2):
- CD163 (CD163 molecule): experiment (PMID 33678606)
- ITGAM (integrin subunit alpha M): experiment (PMID 33678606)

Cell type: Macrophage, Intestine, Rectal Cancer
Cell Ontology: CL:0000235
Papers: Differential and longitudinal immune gene patterns associated with reprogrammed microenvironment and viral mimicry in response to neoadjuvant radiotherapy in rectal cancer. Journal for immunotherapy of cancer 2021 (PMID 33678606)
